Organism: Rattus norvegicus
Source: Gene Ontology annotations
Aspect: biological process
Evidence codes: IBA biological aspect of ancestor; IEA electronic annotation; ISO sequence orthology; ISS sequence or structural similarity

Genes annotated directly (8):
- Apobec3 (apolipoprotein B mRNA editing enzyme catalytic subunit 3): involved in, ISS; ISO
- Btbd18 (BTB domain containing 18): acts upstream of positive effect, ISO | involved in, IBA
- C1h19orf84 (similar to human chromosome 19 open reading frame 84): involved in, IEA
- Mov10 (Mov10 RNA helicase): involved in, IEA; ISO
- Sirt6 (sirtuin 6): involved in, IEA; ISO
- Sirt7 (sirtuin 7): involved in, ISS; IEA; ISO
- Tdrd9 (tudor domain containing 9): acts upstream of or within, ISO
- Ubr2 (ubiquitin protein ligase E3 component n-recognin 2): involved in, IEA; ISO

Genes annotated directly: involved in, ISO (5):
Asz1, Tex15, Tex19.2, Wnt2, Zfp92

Further genes annotated to more specific terms (27):
Mphosph8, Fkbp6, Tdrd12, Tasor, Tnrc18, Tut4, Tut7, Tdrd1, Mov10l1, Ddx4, Dnmt3b, Mael, Pphln1, Morc2, Setdb1, Dnmt3l, Morc1, Piwil1, Resf1, Tdrd5, Dnmt3a, Piwil2, Spin1, Dnmt3c, Piwil4,
Spocd1, Smyd5

GO term: transposable element silencing
Any process that decreases the frequency, rate or extent of transposable element expression. Includes both DNA transposons and retrotransposons.
Identifier: GO:0010526
Synonyms: negative regulation of transposition, RNA-mediated
Parent terms: is a negative regulation of gene expression
Regulates: negatively regulates retrotransposition
Child terms with annotated genes: transposable element silencing by heterochromatin formation (28); transposable element silencing by mRNA destabilization (5)
